Compound: FTase Inhibitor I
Species: Homo sapiens
Database: Probes & Drugs

Targets (6):
- FDFT1 (farnesyl-diphosphate farnesyltransferase 1): biochemical pActivity 7.68
- FNTA (farnesyltransferase, CAAX box, subunit alpha): biochemical pActivity 7.68; cellular pActivity 4.3
- FNTB (farnesyltransferase, CAAX box, subunit beta): biochemical pActivity 7.68; cellular pActivity 4.3
- KMT2A (lysine methyltransferase 2A): biochemical pActivity 4.45
- MAPT (microtubule associated protein tau): biochemical pActivity 4.68
- MEN1 (menin 1): biochemical pActivity 4.45
